# methotrexate transport

Organism: Rattus norvegicus
Source: Gene Ontology annotations
Aspect: biological process
Evidence codes: IDA direct assay; IEA electronic annotation; ISO sequence orthology

The directed movement of methotrexate, 4-amino-10-methylformic acid, into, out of or within a cell, or between cells, by means of some agent such as a transporter or pore. Methotrexate is a folic acid analogue and a potent competitive inhibitor of dihydrofolate reductase.

Genes annotated directly (2):
- Slc19a1 (solute carrier family 19 member 1): involved in, IDA PMID:10827155; IEA; ISO
- Slc46a1 (solute carrier family 46 member 1): involved in, IEA

Identifier: GO:0051958
Parent terms: is a dicarboxylic acid transport; is a nitrogen compound transport
